Organism: Rattus norvegicus
Source: Gene Ontology annotations
Aspect: biological process
Evidence codes: ISO sequence orthology

Genes annotated directly (1):
- Il6 (interleukin 6): involved in, ISO

GO term: glucagon secretion
The regulated release of glucagon from secretory granules in the A (alpha) cells of the pancreas (islets of Langerhans).
Identifier: GO:0070091
Parent terms: is a peptide hormone secretion
